Gene list: Orbital area, medial part, layer 5
Species: Mus musculus (genes given as human orthologs)
Database: Harmonizome dataset Allen Brain Atlas Adult Mouse Brain Tissue Gene Expression Profiles
Set type: tissue
Association: gene-tissue associations by differential expression of gene across tissues
Measurement: gene expression by in situ hybridization

High expression (724):
CDH10, MAP3K10, ATP2B3, GINS1, KRT12, JPT1, NOL4, TNNC1, TUBGCP2, ETF1, CCDC185, DPYS, KIAA1549L, CARNMT1, SNX10, DOC2A, IL11RA, P3H2, HCFC2, SPRED3, ELP5, OR10W1, IMP4, CFAP90, RPL7L1,
SPACA4, SLC30A10, AIP, SLC5A8, BPI, ADGRL1, TPPP, VPS29, LDLRAD4, SMAD9, SCHIP1, EFCAB6, PXMP4, KBTBD12, CDKN3, SYP, AIPL1, PPP1R21, TRIM21, FBXO48, KIF21B, TMEM63C, TERB1, VPS4B, EXD2,
VAPA, ADNP, GRM3, MAP6, FAM117B, RMP64, BLTP3B, LDHA, KANSL1L, IPO7, KRT34, DPY19L1, PLEKHM3, PRSS45P, CLTC, COG3, PUM1, SSNA1, ESF1, RAB12, TIMM13, TMEM50A, PACS1, NFE2L1, PCDH10,
MYSM1, SNAI3, GNL1, RIOX1, OSTM1, SH3BGRL3, TMEM121, SAG, ABCA13, LOC646862, XTBD1, PPME1, PAK1IP1, MKRN3, RNF224, DECR2, FAM234B, INTS15, OR2T6, ASAP1, UBN1, HLTF, EVC, PCCA, HIVEP1,
ZNF688, TMEM240, OTUD4, MPZL3, SV2B, NACC1, TAS2R31, SCARF2, CYCS, CHD1L, RTL6, SLC13A2, TCEANC, C16orf78, SLC39A10, FHOD3, PGK1, LIN7B, MGME1, HERC4, IPO5, OGA, CNRIP1, RAB1A, SCN2A,
TAF12, PEBP1, DCUN1D3, ASB12, PODN, SORL1, TNKS2, UBE2E1, CCDC124, IKZF3, ZMYND15, GLI3, EVI5, FER1L5, CRABP1, FUBP3, SYF2, ZMYM2, CORT, SEPTIN9, FRMD6, SEL1L, ZNF839, SHISA5, SMNDC1,
AFG2A, ECHDC2, SCUBE1, PALM3, UTP18, TNFAIP3, UBQLN4, CFP, CHD5, CDC26, NCAM2, MRPL16, NT5C3A, NEB, DAZ2, ACBD5, VMP1, LACTB2, OPN1LW, PPM1K, COPZ1, DDX10, DHX9, PKN1, PCNX2,
TSPAN5, TULP3, ETFBKMT, PMEPA1, GNB1, FRRS1L, ATL1, MED13L, AGBL4, NLGN1, ARFGEF3, FMO2, TGM6, GNAI1, GRB2, LTK, CYBA, KEL, KAT7, BRK1, WDR48, KCNB2, BRINP2, MBTPS2, PHF24,
MBIP, MTMR6, LMLN, CACNG3, NEIL1, POT1, TNFSF4, ELP4, CLEC4A, KRT15, TJP1, MMP7, KLHL29, TRUB2, USP12, THRB, TBX2, LAS1L, TMEM202, PRDM1, CCNYL1, MED11, CD22, SNX13, GOLGA4,
NDST3, KCNV1, RORC, MARS2, ABHD14A, FZD6, PCLO, SMC4, SETDB1, MAPK11, CERS3, FBXL2, S100A6, ADAD2, FARP1, TMEM40, GRK6, NUDT16, RPS19BP1, TRPV2, CAMK1, TRIM6, ADRA1D, CABIN1, ATF1,
MBD2, LAMA4, WNT7B, CCL1, TMEM54, UGT2A1, WWC1, FIGLA, TNF, CPA6, DDX6, HKDC1, CSNK2A2, LINGO1, ATP6V0C, TEDC1, VIPR1, ERCC1, ATP5MK, PLEKHA3, LARGE1, DLGAP2, DUSP7, PNRC2, ABCB6,
PPP3CC, WASF1, NSD3, SYNGR1, SLC38A11, SMURF2, KCTD17, ELAPOR2, SACK1B, TFPI2, CD40LG, TCOF1, SPIN1, UQCC6, SLC26A3, GNG4, ADCY2, SQOR, EPOR, TRAF4, CCNO, SFT2D1, AURKC, DAPP1, LOC102288414,
ST6GAL2, TPR, BRME1, LEMD3, BMP2, ABCA12, SLITRK1, CDK2AP2, PAX1, WNT7A, CASC3, KCNK4, AK9, OAS2, ARPC3, PSMA1, RNF216, ANKK1, VIP, SLC25A16, SMOC2, TMPRSS12, KLHDC1, SMIM7, NINJ2,
GOLM2, ATXN7L3, TMEM229A, FAT3, FAM124A, SRPK2, CNTN3, UBTD2, SRR, RAPH1, SPRY2, EPOP, CLEC7A, RIBC2, HIVEP3, FCHO1, SIX5, TUBAL3, ARID3B, LSM1, TBC1D24, SHC2, TMPRSS11F, CEP170, PPARA,
EXT2, PIANP, GATC, PALMD, TADA3, NTRK3, CCDC27, PAMR1, NMB, TECPR2, DPP4, OR4C45, DNM2, CPSF1, ARHGAP32, GNPDA2, ABI2, MTERF2, SLC22A1, WDR19, PRDM4, CDK13, GFRA2, DMAC1, GADL1,
KLHDC3, CTNNA2, CAND1, SEC61B, BTRC, VHL, TRAK2, AP4E1, ATG4C, C17orf75, IL1RN, TMED9, SF3B1, RBFOX2, PBK, METTL3, XPNPEP1, GOLGA7B, CLEC1A, MPHOSPH10, DKKL1, TRMT9B, SYNGR4, SUB1, NQO1,
NDUFAF8, CDYL2, SUSD5, SYT16, CRADD, RELCH, NEUROG2, DNAJC5G, ZFR, DXO, SRA1, TSLIG3B, ZNF846, CHIC2, SYK, DIP2B, CCDC80, KLHL20, CST6, SH3GLB2, TERB2, FOXJ2, CYB5A, PIN1, BRDT,
EPHB6, CD70, CTC1, PEX26, ACOT4, DUSP2, JADE2, RNF8, ACTN1, FBXW9, AGR2, OSBPL2, LRRC41, ASAP2, DNAJC13, RRAGD, CDK11A, AP3M2, DUSP6, MAP1LC3A, ELP1, ENTPD8, DACT2, GSTM1, SLC12A6,
SULT4A1, ANKRD17, ARL14, LMTK2, SCP2D1, USP37, ZNF524, GRIA3, C6orf62, SPAG8, CREG2, BBS1, TBC1D14, TM4SF5, LTO1, C1QTNF6, IGSF9B, OTOP2, SLC16A8, MARCHF9, CTDP1, RAB28, TBX22, SERPINA12, STRN4,
USP43, DYNLL1, ENDOU, ATP9A, ECD, PLAAT1, RDM1, KRT36, TTYH1, KLHL2, MYL4, DUSP14, KNG1, KNOP1, MAST3, MIEF1, FAM131B, UTP25, CCNJ, NCKAP1, DSG3, MOCOS, SPATA31G1, SAMD12, ARC,
PTEN, FABP1, SEC61A2, CLEC18B, NUDT18, XPO5, VAMP5, VPS33A, RTN4R, TCAP, NCBP2, NTN4, NRN1, ADAM15, RBM15, THY1, TUT4, ZNF14, ZNF143, MKNK2, OSCP1, NOS2, DCLRE1B, TMPRSS15, HSP90AB1,
SPRED1, ZNF287, ATF7IP2, YY1, PLCB1, HERC3, SLC26A5, CTNND2, SLC22A2, KCNMA1, CSMD1, LLPH, HECW2, FGD1, MED26, BTBD10, BLVRB, SYT17, GPBP1L1, SMAP1, SNX7, BMP2K, IL1R2, TEX55, SLC23A3,
IFIT1, CRKL, PKP4, GPR141, YPEL1, SLCO6A1, CLEC10A, ZNF729, APOA5, ZNF771, CDKN2A, LCMT2, SLC25A44, EIF1AY, TMEM247, GIPC1, MTUS2, GALR3, QTGAL, USP34, REPS2, WWOX, PHRF1, OR4Q3, PTPN1,
BBS5, MTMR12, UBE2D3, GRM2, ISM1, UNC13A, TPD52, GML, ITSN2, NME7, ZDHHC24, H2AC15, ACO1, CAP2, CXCL12, HRH3, CLP1, DMXL2, SNTA1, UBE2B, LMBRD2, KCTD13, UBA7, ARPP19, RTN4RL2,
UBR3, PMS2, FER, DUSP23, PRKCB, CACNA1B, FBXW7, TUSC2, SPOCK1, B3GNT1, KALRN, NSG2, PPIC, SLU7, DERL3, ALOX12, RGS4, MTIF3, LOC100129520, LRRC19, ING2, ADAM33, ACVR1B, ZNF319, FMN2,
LARP6, TMEM69, XPC, BRAF, CXADR, CSGALNACT1, PRICKLE1, IPO11, WIPI2, CHMP7, PLPP7, PRRG3, CCDC73, PNPLA5, GABRA3, RPE, PRDM6, SLC2A8, BHLHE40, MIER1, MST1R, GDF5, FBXO4, ERI1, DEDD,
GTF2H3, SATB2, RTN3, PPP1R37, ZNF707, DPP8, CCBE1, MLIP, ZNF513, ZNF786, TLK1, CCT6B, KCNH3, KRT1, ADGRB1, CHN1, PCGF3, PIBF1, AZIN1, ASB7, OSBPL8, GSG1L, PPP3R1, GAREM1, SLC6A2,
CAPN5, TTC29, CTDSPL, PTP4A3, LINGO2, CCDC57, ABI1, RNF217, CHKA, ASB10, R3HDM4, EFNA4, DKK1, ALX4, CACNA2D1, UBQLN3, EPB41L2, CCNY, FCRLA, ROBO2, PCID2, ATXN7L3B, SEPTIN1, HMCN1, ZDHHC8,
NUDT4, FAM32A, TM2D2, MEIOB, GPATCH2L, SIRPA, IL1RAPL2, SETDB2, PAX4, SIRT7, UQCC4, MYO1G, CYFIP2, CPNE5, TRIM6-TRIM34, SNW1, PROM2, SELENOV, BCDIN3D, RGS12, PPP1R12A, ORC4, MIB1, ADAM10

Low expression (816):
PAPLN, SLC34A2, GUCY2F, BANF2, CDH23, CFAP45, MUC20, RHOD, PPOX, PRLR, ZIC2, POMC, ARSK, C2CD2, DTD2, IL1R1, ACTA1, CLEC6A, YIPF6, FRRS1, TMT1B, PTAFR, OR52H1, RCAN3, WNT1,
SNRNP25, KRT18, FAM111A, VDR, CCDC127, AAMDC, OR51F2, COX16, CYP26B1, COX18, TC2N, DTX3L, ZNF358, SIRT3, PLEKHA8, EI24, DDX4, INPP4B, ERMAP, RNF128, C5AR1, SLC19A1, ITGB4, APEH, PDILT,
GOSR1, NAAA, KMT5C, STMN4, EXOSC3, ZDHHC20, CBR3, ZNHIT6, CRIP3, CPXM2, ALDOC, CTSC, EVA1A, PRR15, ERP44, NEU2, UGT1A3, EPHB4, OSMR, WFDC9, MPZ, MEX3A, CCDC187, CDKN2D, FBXO5,
PUM3, GCKR, SHCBP1L, FCGBP, PALM2AKAP2, TSPAN9, RWDD4, CIAO1, FNTA, ZNF423, IRF9, BMP15, DPYSL4, RPS24, BORA, FAIM, IGSF10, GPHN, PDE3A, OR10C1, TBC1D2B, TEKT5, RNF208, FGF1, FAM227B,
BLMH, SLAIN1, GNB2, OR52J3, CROT, NUDT21, BCAM, DLX3, BPIFB2, PLA2G7, AP5Z1, RABL2A, INSRR, PYCR3, SLC2A4, SLCO4A1, REEP4, EVA1B, MKLN1, ENKD1, GLIS3, HMG20B, AMIGO3, DHRS3, ADAM11,
CCDC78, B3GALT5, IVD, GCNT3, GPS2, KIF13B, ADI1, DLX5, MAP3K6, RARRES1, MED31, COX6B2, SCX, NHS, IL2RG, C20orf96, ADAMTS4, MICU2, RAN, SLC2A5, ORC3, OLIG1, SNED1, ID4, PAPOLA,
ABRACL, CFAP52, PAGR1, STARD10, TMEM190, SIAH3, MYBL1, NFKBIE, ABHD14B, ZBTB14, FAF1, ATP1A4, TEX30, PATL2, NCS1, CALML4, PCDHB14, LRRC39, P4HB, EIF4EBP2, SARNP, SLC24A5, SLC43A1, GPR84, ZHX3,
CBY3, GLUL, PGM3, SMIM19, EIF4G2, LIAS, GFI1B, AMPD2, ZNF346, ARRDC1, ARV1, HMOX2, GNPNAT1, STMN3, SLC22A15, TRIM71, JADE1, NUAK2, ARL6IP5, NDUFV3, A2M, CARHSP1, CDK20, RGS3, TERF2IP,
ACKR3, MRPS35, ADCY10, GRIN2D, TNFRSF21, UBLCP1, REEP5, IK, AGA, DACH2, OTOA, ANXA9, GFM2, STK26, GPR142, DNAI7, EMCN, SDR16C5, PDE6C, KAZALD1, RHOG, HES6, HABP2, GJC3, DRC9,
RTN2, SH3BP1, CEP290, ACOT12, OSBPL1A, DCXR, NEK1, NAT8, ZNF777, CSRP1, FAM216B, TMEM50B, VPS13C, MYBBP1A, MEPE, TMEM41A, TPGS2, DUS1L, CEP192, DDX51, MCRIP2, DDX5, TMEM125, POLR3E, BPIFC,
UCMA, PSPC1, CD93, GLP1R, SLC45A3, PCSK1N, MAPK8IP2, KIF5B, ATP1B2, BIN1, COX10, PASK, MTMR10, ST6GALNAC4, GLTP, USH2A, MICB, UTP6, IL6ST, HEMK1, SLC28A3, ATP5F1A, RNF185, TKFC, RTP4,
SLC28A2, FGD3, KPTN, CIP2A, ZNF35, HEPACAM, PDCD2, IGF2BP3, TNNI1, OR52D1, PNPLA2, SFXN4, DDI2, ZCWPW2, MRPS5, CIITA, LRRC52, CD209, RBCK1, EMG1, CATSPERB, TIMM8A, WASHC4, BLOC1S5, CCDC137,
NUP37, OSBPL6, RAF1, AGMAT, APOE, BIRC7, P2RX5, AK3, TAS2R4, PDK3, TATDN2, DMC1, A1CF, SMG9, SLC17A6, APOBR, NDUFB7, CLU, H2BC10, TBX15, AP3S2, INPP5F, ABCC1, RAB30, CAT,
CTRB2, ETS1, TPP1, ZUP1, MRPL51, CNTFR, PHLDA1, SIGMAR1, TRAF3IP2, EDN3, NUP43, ZG16, VPREB3, LRRC72, REEP3, CHCHD5, MORN3, NIPSNAP3A, OR2T1, NIT2, FGF20, PKP1, ECEL1, NAGA, ZFX,
ELMOD3, FASTKD4, PHOSPHO2, PARD3, SASS6, SYNRG, PDE9A, CCR9, AMHR2, OR51A7, SLC29A1, ST8SIA6, CMTM7, MAB21L1, CD248, NGDN, DUOXA1, TTLL3, CD81, DPF2, GPLD1, NR1I3, NDN, PLP1, SKIDA1,
RASSF4, CFAP43, CSRNP1, MAP4K4, TTYH2, MRPL20, HMX3, HNF1B, PDCD1LG2, CENPF, EEF2, CBR1, FN1, TRPM3, PHKB, F10, ARHGAP30, TMEM147, NR1H3, TACR3, TRPC4AP, SPAG6, ANKRD22, ARHGEF40, IDH2,
TAAR9, GCGR, DPY19L4, ANKRD16, TTC12, MMP8, KCTD5, SOX10, PEG10, OFD1, PBX1, NLRP5, RETN, DDX39B, NFX1, PGLYRP1, MAP2K6, EIF2AK3, RANBP6, ITGA9, GNAS, KAT2B, GNA14, ADAMTS14, DAPL1,
KLB, WNT10B, KXD1, TMEM63A, SLC12A8, SDR9C7, DIP2A, URI1, FBXO36, IQUB, MTSS2, MED12, RASSF6, SSR3, LAMA1, HGSNAT, TNNI3, ABCA2, ADGRE5, ECHS1, IGF2BP1, RFTN2, DUSP26, PHLDB1, ISOC1,
UBN2, ACOXL, FAM149B1, SMC1B, NT5C2, ZNF667, MTRR, GINS4, TRAPPC3, UCP3, C5, UBE2R2, PKD2, TIPRL, TEKT4, PLSCR3, FZD9, TAAR5, B3GNT5, ADM, DIP2C, PAFAH1B1, BTD, SGO1, PAM16,
VWF, FOXO4, GDI2, PTGIR, KANSL3, CIMAP2, AP5S1, PLA2G4A, OLFML1, GATA2, HEATR6, XRCC6, UNC119, FXYD1, IRAG1, LAMB2, CLIC6, FNTB, MSGN1, TMEM9, PCTP, PAPSS2, DPM3, PIWIL4, PTGDS,
POLE3, CLDN11, NOP56, ERRFI1, BSG, FSHB, RANGAP1, PADI6, ECI2, CCL28, AIFM2, PLCD1, SYNGR3, NADSYN1, RBMS3, CEP152, DNAJC3, MT-ND3, FANCE, RBM11, MYH11, FSD2, CCDC34, ASGR1, CLDN8,
HCRTR1, LOC100130301, POU2AF1, NXPE2, MRPL39, TSC22D1, MECOM, CFD, RABEPK, YIPF3, SOFU1, FGL1, PSMD4, CLEC12B, FAM199X, ZNF410, PARP4, RGS1, SARS2, ZNG1A, DENND1B, MEF2B, GGT6, SLC6A9, TSPAN2,
DNAJB12, RPN2, ARFGAP2, DENND5A, RANBP1, LDLR, LRSAM1, POU2AF2, MRPL58, EDF1, TMEM205, SOWAHD, ME2, OPN4, SIRT2, ATP1A2, HELB, KCNA7, VSX2, ZIC3, ALKBH2, AIRE, EIF2AK4, UPK1A, BRAT1,
KIFC1, BTG1, CTPS1, APMAP, NCKAP5, ACYP2, NDUFS8, ZFP92, SCN11A, MCF2, HECTD2, DEPDC1, YWHAZ, CYP2S1, ZFP82, PPP1R3A, ATP13A4, GJB5, CXCL13, TMEM150B, MMP27, PBX2, VWA2, ARRDC3, CHLSN,
TRMO, NFE2L3, FRMD4A, FASN, SGK2, DNAH7, ANKRD29, RBM8A, SLC27A2, RASIP1, CHST3, CACHD1, TP53BP2, PGR, LZIC, DAP, EPHX3, VPS37C, C11orf65, KIZ, IL33, POU4F1, MEPCE, LAT, LHFPL1,
BBS2, GLIS1, KLHL24, C2CD3, FKBP14, PACS2, EVI2A, CST3, CCDC13, SOX14, SLC16A6, PTGR2, MAG, CFAP300, ARMCX1, CYTH2, OPTN, DACH1, GATM, P3H4, SLC25A33, GAS1, PRELID3B, FBN1, PICALM,
SLC4A2, INTS9, ATPSCKMT, DOK1, PRPF4, CLCN6, IAPP, MAP3K8, QDPR, HSPB7, BEND6, CD82, ZNF235, MRPS18B, GALNT6, WFDC2, GJA1, PRKCD, MMP28, LIME1, PTPRCAP, COQ6, PKD2L1, DEFB116, TIMM8B,
PRELP, PSAP, JPT2, FMOD, LRRC1, S100A16, CYP1A2, PCYOX1L, LHX9, NUDT1, CHRNA10, PTPN22, TRIM59, COMMD8, PARVG, TAF13, IRAK1, HHIPL2, FGFR2, CHRM2, PLLP, OSBPL7, HDAC1, IL7, ARMC7,
HEMK2, PIPOX, AP4B1, CARD9, F2R, ELOVL1, CYS1, NDRG1, FAM120B, NR4A2, SFPQ, SLC23A1, CCR7, OPRK1, HOGA1, HCN2, KANK2, SLC10A6, GALR1, MARCHF2, MNS1, DTNB, PACSIN2, DAAM2, ENGASE,
FMO5, RAB43, KLHL1, DNAJC15, TMEM204, RAB3IL1, AKNAD1, VIM, PGD, ELMOD2, FSIP1, AMFR, IFNAR1, OTP, BUB1, RXRB, ERBIN, UBQLN1, PLTP, NSL1, TRAF3IP3, ATP5PF, MME, DCUN1D1, POU2F1,
GPC4, VPS18, OR4D5, COX6B1, ORC1, PLAT, LRRC32, TOPBP1, DDX31, RNASEH2C, DHRS1, MKI67, PIGZ, PHF20, TAL2, NOL11, CTSW, NXPH4, SPARC, DCDC1, PAPPA2, MROH7, H2BW2, TIMP4, CNTN2,
S100G, CCL19, HOOK3, CRYBG1, MOG, PHOX2B, HOXA9, SLC6A18, TAS1R1, PRX, SLC7A6OS, OR5A1, LMO2, NDUFV2, HUWE1, SRMS, MCC, GPR37L1, USP54, EPGN, E2F6, ENDOD1, LIM2, BLM, IL33R,
CHCHD6, SEMA6D, OLFML2B, PROX2, KIF6, AIMP2, FOXP3, QKI, FRMD4B, FAM89A, CD4, BFAR, ANKRD33, STIM1, USH1C, ATG4B
